ESR1 (estrogen receptor 1)
Homo sapiens, ChEA3 tissue library, pancreas

Content: genes co-expressed with the factor in samples of this tissue

Co-expressed genes (300):
TRPM3, SLC2A13, SLC17A6, GPR158, SYT4, ANO5, STXBP5, BMP5, CYP2U1, SLC4A10, DLG2, NECTIN3, MGAT4A, HCFC2, SH3GL2, SORL1, VAT1L, PRUNE2, CTNNA2, TRIM9, ZDHHC2, PPM1E, RRM2B, VWDE, GRIA4,
GLRA3, APBA1, GALNT8, CNGA3, ANKRD34C, DGKB, IGSF11, NR3C1, PLCL2, KIF5C, LMBRD2, SYT13, MTUS2, TSPYL5, NEXMIF, SNAP91, RAB9B, CASD1, ERO1B, FAM47E-STBD1, CHM, ATRNL1, SCAMP1, PCSK1, NAP1L3,
NEBL, CHRNB2, ENPP4, EDIL3, RHOBTB3, SLC6A17, PNMA2, HOOK1, NAP1L2, SCG2, TMX4, HMGCLL1, PJA2, EDARADD, ACLY, PFKFB2, CREBL2, SLC27A6, PARM1, PLCXD3, LRFN2, C14orf132, NBEA, PDE4DIP, PAPSS2,
KCNB2, STXBP5L, ADCYAP1, CPE, SCGN, SVOP, GDAP1, GLP1R, NRCAM, SESN1, GRM1, GRIN2A, NLGN1, NALCN, CLCN3, SYBU, TNR, ATP6V1B2, PPM1H, KLHL2, MAGEE2, NOL4, LINGO2, RADX, CNTN5,
SSTR3, ABCA5, TRIM2, ATP10D, SERTAD4BP, AMIGO1, DYNC1I1, LRRTM3, SYT11, RAB3GAP1, MAN1C1, TTC39A, PAM, FOCAD, FMN2, LIMCH1, ATP8A1, LDLRAD4, CADM1, RNF180, ATL1, C6orf89, TMCC3, SLC30A8, RGL1,
LNPK, SIPA1L2, MYO3A, SERINC1, CLCN4, MXRA7, UNC5D, CALM1, VOPP1, TNFRSF11A, GPRASP1, SLCO5A1, WI2-1896O14.1, GAD2, CPD, KCNK9, TMOD2, FBXL17, KCNH1, DIRAS2, ZNF25, GPRASP2, WSCD2, KBTBD6, NR3C2,
GJD2, FAM171B, MEGF9, ERLEC1, KCNK3, FAM174B, DHFR2, RRAGD, CACNA1B, RASGRF1, CDS2, CAPN13, OPCML, ZHX1, TMEM196, TUNAR, TMEM200A, SNX29, SPTB, TMEM132D, SCG3, P2RY1, DNAJC6, SLC22A15, GNG2,
DNAJB9, ATP6V1A, KIAA0408, KLHDC10, HADH, LRP12, SCARB2, SEMA6D, MCTP2, EFR3A, PCDHGA2, SLC39A14, G6PC2, SLC4A8, KCNG3, OTULINL, KIF3B, MTMR6, PREPL, SURF4, KLHL1, GPR27, TUSC3, RGS9, APH1B,
CERKL, RIN2, MICU3, GOLGA7B, GLRA1, VWA5A, SEC11C, SEC31A, ABAT, ZFYVE9, GCK, RNF6, PDE8B, MAN1A1, BMI1, UCHL1, GFPT1, DZIP3, KCNMA1, FNDC3A, ENDOD1, MAP6, ARHGAP44, ENTPD3, DACH2,
NAPB, CPEB3, PEG3, SCG5, RAB30, RGS22, SLC9D1, ARL1, NECAP1, MSANTD4, FOXP2, SMAD9, RCAN2, TVP23B, ILDR2, PPM1L, DCTN4, SEC22B, MAP3K15, KLHDC8A, KCNJ11, WDR7, SLC39A9, KIRREL3, SLC2A2,
TSPYL4, TMEM150C, OLFM1, RANBP6, SEZ6, ZNF697, NAP1L5, TGFBR3, SYP, ZNF540, ARHGEF9, CASR, ANKH, SLC30A9, LMBRD1, TMEM132B, KIF13A, VLDLR, PTEN, CAMKK1, SHISAL1, SLC8A1, GNG4, DNAJC3, GRIA2,
ANXA7, FUCA1, SARAF, SEMA5A, GLS2, RUFY3, PCDHAC2, ROBO2, TMED10, UBE2QL1, RIMKLA, EPB41L3, ALG2, UBR3, PRKAR1A, SLC16A12, DOCK3, FBXO3, SLC16A9, ECPAS, CLASP2, NRXN1, EPM2AIP1, SCN3A, UNC79
